vascular wound healing
Homo sapiens, Gene Ontology annotations

Blood vessel formation when new vessels emerge from the proliferation of pre-existing blood vessels and contribute to the series of events that restore integrity to damaged vasculature.

Identifier: GO:0061042
Parent terms: is a angiogenesis involved in wound healing
Aspect: biological process
Evidence codes: IEA electronic annotation; IEP expression pattern; IMP mutant phenotype; ISS sequence or structural similarity

Genes annotated directly (9):
- ADIPOR2 (adiponectin receptor 2): involved in, ISS; IEA
- CD34 (CD34 molecule): involved in, IEP (occurs in metanephric glomerular capillary; occurs in adult endothelial progenitor cell) PMID:20354148
- GATA2 (GATA binding protein 2): involved in, IMP (occurs in dermis) PMID:22499991
- HPSE (heparanase): involved in, IEA
- KDR (kinase insert domain receptor): involved in, IMP (occurs in dermis) PMID:22499991; IMP (occurs in umbilical vein endothelium) PMID:23688497
- MCAM (melanoma cell adhesion molecule): involved in, IEP (occurs in metanephric glomerular capillary; occurs in adult endothelial progenitor cell) PMID:20354148
- NDNF (neuron derived neurotrophic factor): involved in, ISS; IEA
- NPR2 (natriuretic peptide receptor 2): involved in, IEA
- VEGFA (vascular endothelial growth factor A): involved in, IMP (occurs in umbilical vein endothelium) PMID:23688497
